Organism: Mus musculus
Source: MSigDB 2026.2.Mm, GO molecular function

Members (25):
Mettl5, Nsun5, Spout1, Fbll1, Mrm2, Fbl, Rrp8, Bud23, Zcchc4, Tfb1m, Ftsj3, Tsr3, Nsun2, Nsun6, Trmt2b, Mettl15, Emg1, Tfb2m, Nat10, Fdxacb1, Nsun4, Dimt1, Mrm3, Nop2, Mrm1

Gene list: GOMF_CATALYTIC_ACTIVITY_ACTING_ON_A_RRNA
catalytic activity, acting on a rRNA
Exact source: GO:0140102
